Erythropoietin activates Phospholipase C gamma (PLCG)
Homo sapiens, miEAA, miRPathDB Reactome mature

microRNAs (4):
hsa-let-7e-5p hsa-miR-125b-5p hsa-miR-135a-5p hsa-miR-98-5p
